agranulocytosis
Mus musculus, Alliance of Genome Resources disease annotations

A leukopenia that is characterized by a severe lack of of granulocytes with a drop in granulocyte concentration below 200 cells/mm³ of blood.

Identifier: DOID:12987
Synonyms: agranulocytoses; granulocytopenia; granulocytopenic disorder; granulopenia
Parent terms: is a leukopenia
Child terms with annotated genes: immunodeficiency 59 (1); neutropenia (78)
Evidence codes: IEA electronic annotation

Associated genes (3):
- Il1b (interleukin 1 beta): implicated via orthology, IEA based on IL1B (Hsa)
- Nqo2 (N-ribosyldihydronicotinamide quinone reductase 2): implicated via orthology, IEA based on NQO2 (Hsa)
- H2-Ab1 (histocompatibility 2, class II antigen A, beta 1): implicated via orthology, IEA based on HLA-DQB1 (Hsa)

Further genes annotated to more specific terms (78):
Abcb1a, Abcb1b, Abcc2, Ace, AI182371, Ap3b1, C5ar1, Ccl12, Ccl2, Clpb, Copz1, Csf2, Csf3, Csf3r, Cxcr2, Cxcr4, Cyp2c37, Cyp2c40, Cyp2c50, Cyp2c54, Cyp2c65, Cyp2c66, Cyp2c67, Cyp2c68, Cyp2c69,
Cyp3a11, Cyp3a13, Cyp3a16, Cyp3a25, Cyp3a41a, Cyp3a41b, Cyp3a44, Cyp3a59, Dbf4, Dpyd, Elane, Ercc1, Ercc2, Ercc6, Fcgr2b, Fcgr3, Fcgr4, G6pc3, Gata1, Gfi1, Gstp1, Gstp2, Gstp3, Gstt1, Hax1,
Hc, Hyou1, Il1a, Itpa, Jagn1, Mbl2, Mdm2, Mki67, Nudt15, Pold1, Ptafr, Sec61a1, Slco1b2, Sod2, Srp54a, Srp54b, Srp54c, Srp68, Stat2, Stat3, Tert, Tnf, Trp53, Ugt1a1, Usb1,
Vps45, Was, Wdr1
